GO term: box H/ACA snoRNP complex
Species: Homo sapiens
Database: Gene Ontology annotations
Description: A box H/ACA small nucleolar ribonucleoprotein complex located in the nucleolus that catalyzes pseudouridylation of ribosomal RNA residues. The complex is composed of four different core proteins that assemble onto a H/ACA guide RNA scaffold that identifies specific uridines in rRNA for modification during ribosome synthesis.
Identifier: GO:0031429
Synonyms: box H/ACA small nucleolar ribonucleoprotein complex; box H/ACA snoRNP pseudouridylase complex
Parent terms: is a box H/ACA RNP complex; is a nuclear protein-containing complex; is a catalytic complex; part of nucleolus
Aspect: cellular component
Evidence codes: IBA biological aspect of ancestor; IDA direct assay; IEA electronic annotation; TAS traceable author statement

Genes annotated directly (4):
- DKC1 (dyskerin pseudouridine synthase 1): part of, IDA PMID:18082603; TAS PMID:22527283; IBA
- GAR1 (GAR1 ribonucleoprotein): part of, IDA PMID:10757788; TAS PMID:22527283; IBA; IEA
- NHP2 (NHP2 ribonucleoprotein): part of, IDA PMID:18082603; TAS PMID:22527283; IBA; IEA
- NOP10 (NOP10 ribonucleoprotein): part of, IDA PMID:18082603; TAS PMID:22527283; IBA; IEA
